# SRF

Organism: Homo sapiens
Source: Harmonizome dataset ChEA Transcription Factor Targets
Set type: transcription factor
Association: target gene-transcription factor associations from low-throughput or high-throughput transcription factor functional studies
Measurement: association by data aggregation

serum response factor (c-fos serum response element-binding transcription factor). This gene encodes a ubiquitous nuclear protein that stimulates both cell proliferation and differentiation. It is a member of the MADS (MCM1, Agamous, Deficiens, and SRF) box superfamily of transcription factors. This protein binds to the serum response element (SRE) in the promoter region of target genes. This protein regulates the activity of many immediate-early genes, for example c-fos, and thereby participates in cell cycle regulation, apoptosis, cell growth, and cell differentiation. This gene is the downstream target of many pathways; for example, the mitogen-activated protein kinase pathway (MAPK) that acts through the ternary complex factors (TCFs). Two transcript variants encoding different isoforms have been found for this gene. [provided by RefSeq, May 2014] (NCBI Entrez Gene Database, 6722)

Genes (1371):
FNTB HDAC10 SPPL2A ACCS RBBP9 DDX54 ERAL1 CHCHD6 ZNF420 CRCP ACTR8 AMPD2 RASL11A TJP2 C2orf81 SLC25A26 COPS4 WDR33 PDSS1 LIN37 TTN NDNF PRIM1 KLF3 TFDP2
SEC61A1 RAB27A PRXL2C TOE1 AGTRAP GDF6 ABCB10 SLX4IP SLC1A4 EIF1AD MOCS2 RFX5 GINS3 RNASEH1 SF3B2 ORC5 NOVA2 STX11 TPP1 OGFOD1 MYH10 LRRCC1 ZFYVE19 STAG1 TMEM109
SLC25A20 ILF2 GPA33 SNUPN PARPBP POLR3H ACAT1 NSUN5 ARMH3 TTC27 TBC1D17 RNASEL KLHL18 LRPPRC SMYD1 AFMID RSPH14 DDX18 TRMT2A EMSY SMPDL3B GPATCH3 CRY2 MXI1 TBC1D23
HMBOX1 PNKD TRIM36 GPR107 TRIM72 ECRG4 TCAF1 KIF18B SNX16 RFESD RASAL2 C9orf85 FRRS1 HEMK2 C4orf33 GSTP1 RBM43 CITED2 AHNAK NARF CST6 ABCE1 OASL SLFN13 SLC41A1
PSMD7 KLHL9 DNAJC14 EEF2 FNBP4 SDHAF3 MRM2 ARL4A SELENOW COLEC12 PACSIN3 GNL3 C11orf58 GPAT3 PBXIP1 DNAJB9 PDE4B CCDC181 DHODH SARS2 DMTF1 ZNF91 ZFP14 ALDH4A1 RPRD2
RPL9 SIRT6 MTRFR RND1 MGA QRICH1 PAFAH2 ZSCAN21 SYNE1 WBP1 BLOC1S3 MAPKAP1 DTD1 DNAH9 KLRG2 KAZALD1 PSMD8 NUCB1 FAM13C BRME1 MEAF6 TNFAIP1 MRGBP RPN1 TRAPPC6A
DARS2 DNAJC10 ZNF519 FAM53B HTRA2 MED31 SEMA3G GRB2 ABCF3 KIFBP MEGF9 RASGRP3 KHDC4 MNAT1 ARHGAP12 EEF1G CTDSPL2 OSTF1 STX8 SLC35B2 TSPAN12 DDX59 DPM3 UBIAD1 SLC50A1
RAB23 KBTBD7 MCCC2 FBXL18 ALG11 DTWD1 C8orf48 NADSYN1 CEP152 GALNT11 SUGP1 FRG1 RRP12 RILP TROAP PPP1R11 ACIN1 DEF8 TOP3B FBXO48 AGA FBXL6 ZNF106 ARHGAP18 FAM53C
UBE4A PEX3 TRIM55 SUMO3 MAP1A ADD2 FBL DDX17 ENO1 VPS33A ZDHHC17 TIMM8B CYFIP1 TM9SF4 TP53RK BCAS2 KDM5B CIART MUC3A RBM15 COMTD1 YDJC FAN1 CRIPT MPZ
CD274 SCAF8 MPV17L SMAP2 PEX11G FHDC1 UROS BEND6 SLC35B3 TRMT10B MCFD2 PSMC5 GPAA1 KLF7 BAK1 UNC50 GLYR1 HMGCL MYBBP1A SLC27A1 PSMF1 FAAP20 GDPD1 GUSB TCTN2
TYK2 TBC1D13 HMMR ZC3H8 ARMH1 MON1B TMEM87A BUB1B SLC12A6 UBFD1 MICU1 CIPC DYNLT2B EPHX1 IL6R SLC66A1 RASL10B RAF1 B9D2 GDPGP1 ZNF324 CSNK2B SYNJ2 SUFU HNRNPH1
KATNIP ISCA2 ZKSCAN1 LIAS IBA57 NOSIP EXOC1 CREG1 POMGNT1 FZD8 COIL TPR CTSA FAAP24 PM20D2 NAGLU KCNAB3 IER5 RBM19 SLC8A1 GSTM2 CAB39L WDCP ORMDL3 SCAMP4
PTDSS1 PHF3 HTRA1 CBLL1 NAPB MIEN1 LYAR SCAMP3 LRPAP1 ALS2 RHOF EXOSC4 SELENOK DRC2 CKS1B GSTO1 POLI ENSA SENP8 ACBD5 CISD1 IFRD2 CCRL2 SUCLG1 UTP18
GIN1 TULP3 PCDH7 GTPBP6 H4C8 NSRP1 STRA13 COQ9 ZNF226 HAUS5 YJU2 SURF1 SMYD4 SETX EIF3D DAD1 NEURL2 MIDEAS LEO1 ACTC1 PARD6A SYNJ2BP CIAO2A USP14 UBAP1
CCNL1 NFE2L1 PPP2R5C SUMF1 NSL1 RPLP2 PALS2 TAF6L RPL7L1 ACER3 CTTNBP2NL KIAA0825 PRKCSH ATP5PF FBXL9P EDEM1 TRAPPC2L LAMTOR1 FILIP1 ZNF639 AKT2 ITGA1 PRRC2C CREBL2 IPO11
FRMD4A WNT10A SELENOH NEMP2 MAP3K8 TMEM116 CHEK1 SPR ARL6IP5 CSTF2T TOMM7 GLE1 EFCAB11 LRCH1 OGG1 AGTPBP1 DNAJC18 FUZ C14orf119 RAB13 GAS2 MAD2L1BP TCAM1P DLGAP5 POLR2G
RRP7A SNAPC1 OCEL1 MPI EIF2AK2 IPO8 RSL1D1 SLC25A37 HOMER1 INSR HSP90AB1 BCL2L12 PHKB WDR73 CCDC142 FTL C9orf43 GPALPP1 RANBP10 AGER EIF3M TSGA10 SMARCA2 SZRD1 C8orf82
MYG1 ATG5 OSGEPL1 TUBGCP5 SGF29 HAND2 MRPL58 NUBP2 FAM219B RAB1B FLT3LG SNX27 TRAF5 GMPS PFN4 PSMG3 FOXS1 SAMHD1 TEX10 LAP3 CCT6B AKR1B10 TMEM160 NAT10 DMAP1
CFAP119 SLC43A2 RAD9B GUCY1A1 FASTK FERRY3 OPALIN COQ7 TTLL5 MEAK7 DIXDC1 AP1M1 ITGA2B RABIF TIMM10B DYNC2I2 UQCC1 PRKAB2 SERAC1 TMEM183A ADD1 LARP7 NABP1 PFAS RPUSD3
STAT3 NDUFB8 ADAMTS10 AMZ2 TMEM209 SAMD5 POP1 TMCO6 MYO18A WWTR1 USP39 SLC35D4 ZSWIM1 ACTR6 MTRF1 TRIOBP CTU1 ESR2 DPAGT1 GATB ATP5MJ FEM1C ZCCHC9 GPATCH4 RBMX
CLCN4 VPS50 ZBTB8A UBE2L6 RCC1L ZNF692 DBNDD2 SFXN5 BBOF1 PIGQ TOR1AIP2 PCMTD2 IL11RA LDLR ZNF219 PRKCE CIAO1 WDR74 RND2 FBXO4 EXTL2 TFB2M B3GNT1 MFN1 MINDY3
PPFIA1 SEMA3A TMEM9 ACAP3 NSMCE1 RARB PLEKHA4 GGCX BTD PRPF6 HIGD2A ABHD14A SCOC PLEC OXR1 GPR88 MTNAP1 IL6 SERF2 ACADVL B3GLCT MIS18A BYSL LDAF1 VIPAS39
FGGY OXA1L SLC15A4 ATG9B PKIG USP4 ZUP1 DHRS1 C7orf25 MOGAT1 DHRS4 POLR2F MITD1 PEX1 TTC32 SMPD2 SDCCAG8 CHURC1 PRSS36 NISCH RAB11B DEXI TMEM60 CCDC15 BRD10
SRPK2 ABHD8 RRP15 EIPR1 ANAPC2 PTCD3 MED7 RSRC1 PIGL RTN4IP1 OS9 UROD ALAD ESD ASS1 ATP10D ELP6 JMJD6 SF3B5 WRAP53 TMEM38B MRPS15 TRAPPC13 ZFP28 SLC3A2
ATP6V0C EIF5B TAS1R1 SMG9 NAPG UQCR10 CSAD AMDHD2 SERINC1 CLIC1 PRMT9 LARP4 INKA1 SELENOM AKIRIN1 NDUFA7 GMFB UBXN1 ZRANB3 RPP30 ANKS1A ZNF446 TIFA L3HYPDH ARHGEF19
HLTF TMEM11 MAT2B RAD51 LMNA TMEM115 RAD51C PCID2 RPS6KC1 NCOA4 HOOK2 FKTN IFT25 SRSF3 CRBN MPHOSPH10 PTRH2 PLEKHB1 TMX4 ZNF416 NFYB CCT5 ELP5 GCC1 DENND4B
L3MBTL2 RAB30 PYROXD1 WDR6 TYW2 ATP5F1D MINDY4 CD151 NR2C2 CYB561D1 ZNF7 SRSF11 SELENOI SMIM12 FRYL LIG4 NKTR RNF168 PPP1R7 PNPO DHX15 LSS SRP72 TPMT ZSWIM9
FIS1 PALB2 UTP4 OXLD1 DCAF11 SLC46A3 XRN1 NDUFC1 ALG14 COQ10B MIX23 TTF2 ST6GALNAC4 PPOX SKA3 RBM4 POLR1E SARS1 C9orf72 SKA2 WNT11 LYRM7 BTBD10 OBSL1 GART
NQO2 TXNRD1 ZFR2 MRRF NICN1 DHX40 GPT2 KRR1 VRK3 POLR3G AIMP1 SLC39A9 SIAE ZNF3 SEC13 PARN CEP63 ATP6V1E1 STOML1 IL15 SERINC3 SLC67A2 REXO2 POLH ADCK1
C6orf47 EEF1A2 SLC2A9 FAM227A TSPYL5 BAD METTL17 C11orf24 COX4I1 RPUSD2 IL15RA TNNT2 EIF2AK4 EME2 METTL8 CREB1 GSTM1 MORN2 EXOSC5 DTD2 SCAMP2 RMDN3 POLM CHPF2 DYNLT5
DNAJC12 CDKN1B MAN1B1 SEC62 PFDN5 SPG11 ARL15 ACAD8 INCA1 RALGAPA1 LDB3 E2F7 RRM2B SMG6 RGS6 NRM NME3 CD47 CAMLG DTX3L SLIRP TXNDC17 LCORL APOBEC2 MAD1L1
VCPKMT PHF5A TATDN1 LDHA BBS9 STEAP2 TGOLN2 RWDD4 MTSS1 LACTB2 ZNF426 POLR2I PAX3 RNF185 LARGE1 RNF13 SPATS1 STAT2 ATF4 UTP25 MCL1 MLLT3 PIM1 ATP5F1C METAP1D
ANXA5 ELP2 HARS1 SFXN4 GDF15 PIGY ACYP2 MRM3 STK36 ARHGEF10 CRPPA CCNB2 ZFP1 CCDC138 HADHA TPRKB TMEM135 METTL3 NXT1 PMS2 CDC6 LAMTOR4 SLC35F6 RRP1B PRORP
FARSB QSOX2 TUT1 PPT1 ZSCAN22 PRPF4 NDUFA12 GSS USP48 CSTB CCDC87 TUSC3 TRIM41 SRP14 LGALS8 EIF3K SHPRH AOX1 DNLZ GGPS1 EIF2S2 DGKA TGDS SERPINB9 CPLANE2
ENGASE TSEN54 SH3YL1 ACP6 MNS1 RO60 UBE2D3 TOR2A HSDL2 STX17 DNAJC17 KYAT3 CCT6A ATP6V0E2 CCDC86 FCF1 SLC31A1 TRIM39 XYLB PYROXD2 ALDH9A1 DHX38 SETMAR DNAJC4 TP53INP2
ADPRM CEP97 LSM5 ZNF189 GMPR2 MTFMT IRGQ ATG7 APH1B AIF1L VKORC1 DUSP12 CHCHD2 SMYD3 PTCD1 IFT122 ARMC7 ZNF597 RCN2 ATP6V1B2 ZNF623 INO80C ANKRD12 ZNF438 ZC3H11A
TASP1 SREBF1 CEP162 RFC3 SNAPIN H4C16 MSANTD3 DNAJC25 TSLIG3C ABLIM1 DDX19A TPH1 NUDT6 KLF6 HIRA LSM2 FBXO9 ALMS1 SANBR GOLIM4 SAXO2 DENND2B GPATCH11 LIPT1 SLC33A1
MUS81 MARCHF2 CRYAB TBCCD1 PLIN3 PITRM1 FOXRED1 NEDD4L MTERF4 TSLIG2 CAV3 CDCA8 EXT2 SEC22A CBR4 C2orf42 UBE2S SORL1 C2orf68 BCKDHA SLC12A7 DUS2 PRMT2 TMEM101 TRIM28
MAPK9 ADAM15 SDAD1 UBE4B SKIC8 CCNG2 SAC3D1 ZNF780A IFT56 MED28 DCTN6 SGMS1 RPS3A PRUNE2 PACRGL BUD23 SPATS2 APEX1 AK2 ZFAT DGLUCY OAT TOP3A TMEM14C MRPL44
TMEM260 FAM161A KPTN C15orf40 MYL4 JADE1 SLC20A1 SPCS3 CLPTM1L DMAC2L ACBD4 PRMT1 DCAF13 FXN ZNF585A ATP6V0E1 ZC3H12A CLTA PISD H2AC21 BANF1 TMEM176A SNX11 CCDC88C PSMB5
AIP ATF2 STK11IP UBP1 PGGHG MDC1 COMMD7 ABHD11 POC1A ING1 CKMT2 APAF1 TMEM33 ARMC6 SCD5 AP5S1 UCP2 DDX42 TRMT10A NFS1 NUDT19 MINDY1 NDUFAF2 PYCR2 E2F1
RSU1 ZSWIM7 TRA2A PDE4DIP ADPRHL1 TNS2 OBI1 PDE2A ITFG2 DDX10 BST2 MRE11 ANGEL2 VPS51 PFDN2 ZNF208 GABPB2 DDX5 AK1 DUSP19 CDC25A MAPKAPK3 CCT2 UTRN OARD1
EPHA3 PPP6C PRPF38A PECR OGDH NOLC1 VMA12 TFDP1 HILPDA IL17D HARBI1 ZCCHC17 SARDH GTF3C2 TKFC STOM BIRC6 PLEKHA7 NEK1 AFF1 CR1L LGALS9 RNF122 TXNL1 ADORA1
PDIA5 TAPBP EED EZH2 TSSC4 LRRC27 FANCI EXOSC3 PNPLA3 GNG2 RESF1 SNX17 JMJD1C DHFR ETV4 ABCC5 ZNHIT2 VPS41 KBTBD12 ATP5F1B SLC2A6 ZMYM1 NEMF COX6A2 NCAPD3
TAF8 DPH3 RRAS2 PARP2 GM2A SEC24C FBXL8 GAK EAF1 NUMBL DSTN STAT6 PIGX BBS2 TOP1MT NOCT IMMT BOLA3 MAGI1 ZNF665 PFKFB2 SCRN2 PRDX2 BRD4 PHLDB3
USP8 UBXN8 OTUD6B SETD6 MOB2 PHKG1 TMED10 TBCE HADHB ADSS2 TNFRSF12A KDM8 BSG FAM219A EPB41L5 RTN3 ZNF394 CCDC150 VPS52 MYL1 NAA38 BICD1 LTN1 RCL1 POLR2A
RAMAC RPP14 IK MAK16 SLC27A3 STXBP2 TWNK SDHA NSA2 NMNAT3 MIEF2 EXOSC7 HERC1 MRPL27 NUDT5 EXD1 NUDT14 JMJD4 NAGK ATP5MF MYLK3 IFT140 TXNDC9 ZFP90 KLHL42
NFE2L2 HEATR1 ARID5B RPL37A ESRRG FARSA MMS19 SRXN1 SIDT1 SLC29A1 CCDC159 CLU CAV1 WRN ETFB PIH1D2 ATP10A HIKESHI POLR3GL BRIP1 LRRC63 ZNF398 FECH MTHFR ERCC3
IDI1 CUTC INPP5B COLGALT1 SRR PRX BLOC1S2 GATA5 TMEM67 SLC16A5 GTF2E1 ECI2 FHIP2A LIPT2 MRPS27 KATNAL2 AARS2 BAZ2A TSNAXIP1 ZNF846 PLPP3 KLF13 CCNDBP1 SCPEP1 TTF1
SHMT1 FYRD1 TUBA1C CCDC97 WSB2 THTPA NSUN4 RIOX1 EXOC3 LYRM1 TFB1M CDK5RAP1 RUFY1 MON1A BMAL1 TTC1 RPL26 TIMM44 PDCL AAR2 FBXL13 DTYMK EEF1AKMT1 ADAMTS5 ZNF8
ABR IQGAP3 EML1 SRPRB SLC25A32 ARHGAP1 ECH1 ASPSCR1 SESN1 TCF25 TACC3 BABAM2 TRAPPC9 HTT GOLGA7 C22orf23 GNAI3 SMPD1 VCPIP1 AXL PON3 MDP1 PNPT1 PRIM2 RAB33B
SNRPA DENND10 PDCD2 NDUFA5 MMACHC RIOK2 GPX4 MCM7 MYNN C12orf43 ABCD4 FKBP15 ZNF266 FGFR1 PIK3C3 RAD18 TRAP1 GPR108 EIF2AK1 TSFM TOP1 PA2G4 ABHD6 ABRA IVD
EPHA4 OXSM PCMTD1 MFAP1 CTSF INTS3 DNAI7 ZMAT5 TMEM168 CBX5 KIF15 ECT2 SMC6 TMEM43 C16orf90 SAAL1 XRCC6 GEMIN6 PRDM9 VPS4B ZBTB42 CHD9 FAM178B PRRC2A MIMS1
AAMDC UBE2D1 GCHFR RASA4 CNPY2 SNAPC2 SNX21 COG5 RBM12B PEF1 CISD3 NOL8 PER1 PLEKHA2 CEP15 ACBD6 ZNF184 RTCB GCFC2 WDR55 TFPT PTPN21 SCFD2 GALT PARP3
POLDIP3 HNRNPUL2 TBL3 SPAG7 MBOAT2 SHPK EDEM2 TMEM128 ACTR3 ATF7 HNRNPLL CUEDC2 BUD31 PKD2L2 PEX7 TMEM70 SLC29A3 ACADSB CELF2 NOL6 ZNF235

Link: http://www.ncbi.nlm.nih.gov/gene/6722
